GOBP_NOREPINEPHRINE_SECRETION
Mus musculus, MSigDB 2026.2.Mm, GO biological process

norepinephrine secretion

Exact source: GO:0048243

Members (24):
Adora2a, Adora2b, Adora3, Adra2a, Adra2c, Agt, Agtr2, Chrna7, Comt, Crh, Crhr2, Ghsr, Hc, Hrh3, Kcnb1, Nisch, Oxt, Oxtr, P2ry1, P2ry12, Plcd1, Ptger3, Ptgs1, Stx1a
